Organism: Homo sapiens
Source: Orphanet rare diseases and associated genes

Associated genes (1):
- RYR1 (ryanodine receptor 1): disease-causing germline mutation(s), PMID:22752422

Disease: Benign Samaritan congenital myopathy
Benign Samaritan congenital myopathy is a rare, genetic, skeletal muscle disease characterized by severe neonatal hypotonia with respiratory insufficiency, delay in motor milestones, and dysmorphic features including bitemporal narrowing, epicanthal folds and hypertelorism. Affected individuals show gradual improvement in hypotonia and muscle weakness within the first two years of life resulting in minimal clinical manifestations in adulthood.
Identifier: ORPHA:324581
Parent terms: is a Neurological muscular channelopathy due to a genetic ryanodine receptor defect; is a Congenital myopathy
